# Dystrophia myotonica 2

Organism: Homo sapiens
Source: DisGeNET, all sources
Class: Disease or Syndrome

Score 0.3 or more (3):
CNBP, DMPK, NKX2-5

Score 0.1 to 0.3 (1):
- CCT3 (chaperonin containing TCP1 subunit 3)

Score below 0.1, mostly text-mined (114):
- CLCN1 (chloride voltage-gated channel 1)
- INSR (insulin receptor)
- IDE (insulin degrading enzyme)
- MBNL1 (muscleblind like splicing regulator 1)
- TLR4 (toll like receptor 4)
- ZNF273 (zinc finger protein 273)
- TNF (tumor necrosis factor)
- UCP1 (uncoupling protein 1)
- CELF1 (CUGBP Elav-like family member 1)
- AGT (angiotensinogen)
- ACE (angiotensin I converting enzyme)
- DIO2 (iodothyronine deiodinase 2)
- FXN (frataxin)
- GCG (glucagon)
- HP (haptoglobin)
- IAPP (islet amyloid polypeptide)
- LEP (leptin)
- LPL (lipoprotein lipase)
- PPARG (peroxisome proliferator activated receptor gamma)
- SCN4A (sodium voltage-gated channel alpha subunit 4)
- SFRP4 (secreted frizzled related protein 4)
- VDR (vitamin D receptor)
- VEGFA (vascular endothelial growth factor A)
- SLC30A10 (solute carrier family 30 member 10)
- SLC30A8 (solute carrier family 30 member 8)
- ACTB (actin beta)
- ADRB3 (adrenoceptor beta 3)
- APOA1 (apolipoprotein A1)
- APOB (apolipoprotein B)
- AQP7 (aquaporin 7)
- AR (androgen receptor)
- BPI (bactericidal permeability increasing protein)
- CASR (calcium sensing receptor)
- CAV1 (caveolin 1)
- CD59 (CD59 molecule (CD59 blood group))
- CHI3L1 (chitinase 3 like 1)
- CYBA (cytochrome b-245 alpha chain)
- DAG1 (dystroglycan 1)
- DPP4 (dipeptidyl peptidase 4)
- EEF2 (eukaryotic translation elongation factor 2)
- EIF2S1 (eukaryotic translation initiation factor 2 subunit alpha)
- EIF2S3 (eukaryotic translation initiation factor 2 subunit gamma)
- FASN (fatty acid synthase)
- GAP43 (growth associated protein 43)
- GCK (glucokinase)
- GIP (gastric inhibitory polypeptide)
- HFE (homeostatic iron regulator)
- HNF4A (hepatocyte nuclear factor 4 alpha)
- HSPA4 (heat shock protein family A (Hsp70) member 4)
- HSPA9 (heat shock protein family A (Hsp70) member 9)
- HSPD1 (heat shock protein family D (Hsp60) member 1)
- IFNA1 (interferon alpha 1)
- IFNA13 (interferon alpha 13)
- IL4 (interleukin 4)
- IL6 (interleukin 6)
- IL10 (interleukin 10)
- IL15 (interleukin 15)
- LEPR (leptin receptor)
- MT1A (metallothionein 1A)
- MYD88 (MYD88 innate immune signal transduction adaptor)
- NEDD4 (NEDD4 E3 ubiquitin protein ligase)
- ODC1 (ornithine decarboxylase 1)
- SERPINE1 (serpin family E member 1)
- PLG (plasminogen)
- POU2F1 (POU class 2 homeobox 1)
- PPARA (peroxisome proliferator activated receptor alpha)
- PPP2R2B (protein phosphatase 2 regulatory subunit Bbeta)
- MAPK3 (mitogen-activated protein kinase 3)
- PTPN1 (protein tyrosine phosphatase non-receptor type 1)
- PVR (PVR cell adhesion molecule)
- RAD23B (RAD23 nucleotide excision repair protein B)
- RAN (RAN, member RAS oncogene family)
- BRD2 (bromodomain containing 2)
- SELE (selectin E)
- SELP (selectin P)
- SHBG (sex hormone binding globulin)
- SI (sucrase-isomaltase)
- SLC2A4 (solute carrier family 2 member 4)
- SLC22A1 (solute carrier family 22 member 1)
- SST (somatostatin)
- STC1 (stanniocalcin 1)
- TAC3 (tachykinin precursor 3)
- TAGLN (transgelin)
- TGFB1 (transforming growth factor beta 1)
- TK2 (thymidine kinase 2)
- TLR3 (toll like receptor 3)
- TNFRSF1B (TNF receptor superfamily member 1B)
- XRCC3 (X-ray repair cross complementing 3)
- MTMR1 (myotubularin related protein 1)
- EIF2S2 (eukaryotic translation initiation factor 2 subunit beta)
- MGAM (maltase-glucoamylase)
- CD163 (CD163 molecule)
- ADIPOQ (adiponectin, C1Q and collagen domain containing)
- RAPGEF5 (Rap guanine nucleotide exchange factor 5)
- PPARGC1A (PPARG coactivator 1 alpha)
- ATF6 (activating transcription factor 6)
- ATXN10 (ataxin 10)
- IGHD1-14 (immunoglobulin heavy diversity 1-14 (non-functional))
- REM1 (RRAD and GEM like GTPase 1)
- ADIPOR1 (adiponectin receptor 1)
- HSPA14 (heat shock protein family A (Hsp70) member 14)
- RETN (resistin)
- PRDM16 (PR/SET domain 16)
- DCLRE1C (DNA cross-link repair 1C)
- P2RY12 (purinergic receptor P2Y12)
- SLC25A21 (solute carrier family 25 member 21)
- TRPM6 (transient receptor potential cation channel subfamily M member 6)
- BEAN1 (brain expressed associated with NEDD4 1)
- PGP (phosphoglycolate phosphatase)
- MIR130A (microRNA 130a)
- MIR130B (microRNA 130b)
- MIR140 (microRNA 140)
- MIR30C1 (microRNA 30c-1)
- MIR30C2 (microRNA 30c-2)

UMLS: C2931689
